Organism: Homo sapiens
Source: Harmonizome dataset DISEASES Text-mining Gene-Disease Association Evidence Scores
Set type: disease
Association: gene-disease associations from automated text-mining of biomedical literature
Measurement: association by text-mining

Genes (7):
SRCIN1, MFF, SAG, GLS2, PRTN3, CD4, CD79A

Set: sclerosing keratitis
